# neuron projection development

Organism: Xenopus laevis
Source: Gene Ontology annotations
Aspect: biological process
Evidence codes: IEA electronic annotation; ISS sequence or structural similarity

The process whose specific outcome is the progression of a neuron projection over time, from its formation to the mature structure. A neuron projection is any process extending from a neural cell, such as axons or dendrites (collectively called neurites).

Genes annotated directly (1):
- camsap1.S (calmodulin regulated spectrin associated protein 1 S homeolog): acts upstream of or within, IEA; ISS

Genes annotated directly: acts upstream of or within, ISS (5):
- flrt3.S (fibronectin leucine rich transmembrane protein 3 S homeolog)
- cdk5.L (cyclin-dependent kinase 5 L homeolog)
- gdnf.L (glial cell derived neurotrophic factor L homeolog)
- ncdn.S (neurochondrin S homeolog)
- app.L (amyloid beta precursor protein L homeolog)

Genes annotated directly: acts upstream of or within, IEA (5):
camsap2.L, camsap2.S, XB5969698.L, lamb4.L, camsap3.L

Further genes annotated to more specific terms (34):
abitram.S bcan.S bmp7.L bmp7.S ctnna2.L dcc.L dcc.S draxin.L draxin.S ephb1.S foxb1.S impact.L l1cam.S lhx1.L lhx9.S llph.S nrp1.L nrp2.L nrp2.S nyap1.L pak1.S plxna3.L plxna4.L plxna4.S rab5a.L
rara.S robo1.L robo1.S sema3a.L sema3a.S slit2.S spast.L spast.S zpr1.L

Identifier: GO:0031175
Parent terms: is a plasma membrane bounded cell projection organization; part of neuron development
Child terms with annotated genes: dendrite development (4); neuron projection morphogenesis (34); dendritic spine morphogenesis (1); axon development (28); neuron projection guidance (18)
